3-oxo-5-alpha-steroid 4-dehydrogenase activity
Saccharomyces cerevisiae S288C, Gene Ontology annotations

Catalysis of the reaction: a 3-oxo-5-alpha-steroid + acceptor = a 3-oxo-delta(4)-steroid + reduced acceptor.

Identifier: GO:0003865
Parent terms: is a steroid dehydrogenase activity, acting on the CH-CH group of donors
Aspect: molecular function
Evidence codes: ISS sequence or structural similarity

Genes annotated directly (1):
- DFG10 (putative polyprenol reductase): enables, ISS PMID:20637498
